Organism: Homo sapiens
Source: miEAA, GO Annotations indirect mature

microRNAs (180):
hsa-miR-4495, hsa-miR-3155a, hsa-miR-30b-3p, hsa-let-7b-5p, hsa-miR-7977, hsa-miR-6779-5p, hsa-miR-3123, hsa-miR-615-3p, hsa-miR-6859-3p, hsa-miR-4725-3p, hsa-miR-4685-5p, hsa-miR-6856-3p, hsa-miR-1277-5p, hsa-miR-381-3p, hsa-miR-664a-5p, hsa-miR-5587-5p, hsa-miR-4267, hsa-miR-383-3p, hsa-miR-339-5p, hsa-miR-3187-5p, hsa-miR-384, hsa-miR-4739, hsa-miR-6504-5p, hsa-miR-6875-3p, hsa-miR-409-3p,
hsa-miR-17-5p, hsa-miR-4284, hsa-miR-500a-5p, hsa-miR-335-5p, hsa-miR-4724-3p, hsa-miR-6512-3p, hsa-miR-124-3p, hsa-miR-3120-3p, hsa-miR-3663-5p, hsa-miR-6724-5p, hsa-miR-25-3p, hsa-miR-612, hsa-miR-3685, hsa-miR-3689c, hsa-miR-1273h-5p, hsa-miR-6831-3p, hsa-miR-483-5p, hsa-miR-378a-5p, hsa-miR-6791-5p, hsa-miR-7855-5p, hsa-miR-149-3p, hsa-miR-6127, hsa-miR-5002-5p, hsa-miR-6823-5p, hsa-miR-1285-3p,
hsa-miR-3910, hsa-miR-10b-5p, hsa-miR-30a-5p, hsa-miR-6720-5p, hsa-miR-193b-3p, hsa-miR-6129, hsa-miR-5197-3p, hsa-miR-34b-3p, hsa-miR-6799-5p, hsa-miR-6843-3p, hsa-miR-1226-3p, hsa-miR-513a-3p, hsa-miR-6773-5p, hsa-miR-3189-5p, hsa-miR-3606-3p, hsa-miR-193b-5p, hsa-miR-186-5p, hsa-miR-92a-3p, hsa-miR-6780a-5p, hsa-miR-759, hsa-miR-1321, hsa-miR-5190, hsa-miR-6780b-5p, hsa-miR-4789-3p, hsa-miR-4746-3p,
hsa-miR-939-3p, hsa-miR-27b-3p, hsa-miR-532-3p, hsa-miR-423-5p, hsa-miR-4756-5p, hsa-miR-106a-5p, hsa-miR-5094, hsa-miR-675-5p, hsa-miR-4466, hsa-miR-760, hsa-miR-218-5p, hsa-miR-196a-5p, hsa-miR-4659a-3p, hsa-let-7g-5p, hsa-miR-6750-3p, hsa-miR-5585-5p, hsa-miR-583, hsa-miR-3163, hsa-miR-93-5p, hsa-miR-4640-3p, hsa-miR-4728-5p, hsa-let-7f-5p, hsa-miR-6785-5p, hsa-miR-6778-5p, hsa-miR-296-3p,
hsa-miR-548ax, hsa-miR-548n, hsa-miR-5586-3p, hsa-miR-421, hsa-miR-6133, hsa-miR-548ao-5p, hsa-miR-6130, hsa-miR-374a-3p, hsa-miR-4292, hsa-miR-148b-3p, hsa-miR-4330, hsa-miR-4804-3p, hsa-miR-34c-3p, hsa-miR-501-5p, hsa-miR-183-5p, hsa-miR-513c-3p, hsa-miR-3679-3p, hsa-miR-1253, hsa-miR-16-5p, hsa-miR-93-3p, hsa-miR-361-5p, hsa-miR-3689b-3p, hsa-miR-484, hsa-miR-148a-3p, hsa-miR-6801-5p,
hsa-miR-10a-5p, hsa-miR-4798-3p, hsa-miR-4794, hsa-miR-4276, hsa-miR-23b-3p, hsa-miR-4726-5p, hsa-miR-3155b, hsa-miR-4640-5p, hsa-miR-6860, hsa-miR-24-3p, hsa-miR-4659b-3p, hsa-miR-506-3p, hsa-miR-4271, hsa-miR-3714, hsa-miR-6770-5p, hsa-miR-6883-5p, hsa-miR-324-5p, hsa-miR-99a-5p, hsa-miR-548c-3p, hsa-miR-140-5p, hsa-miR-4510, hsa-miR-1303, hsa-miR-331-3p, hsa-miR-548l, hsa-miR-32-3p,
hsa-miR-4446-5p, hsa-miR-4646-5p, hsa-miR-6873-5p, hsa-miR-4323, hsa-miR-1233-5p, hsa-miR-6131, hsa-let-7e-5p, hsa-miR-4720-3p, hsa-miR-578, hsa-miR-3064-5p, hsa-miR-149-5p, hsa-let-7c-5p, hsa-miR-3689a-3p, hsa-miR-29c-3p, hsa-miR-4709-3p, hsa-miR-4778-3p, hsa-miR-5189-5p, hsa-miR-6848-3p, hsa-miR-5692c, hsa-miR-4775, hsa-miR-6885-3p, hsa-miR-7113-5p, hsa-miR-7106-5p, hsa-miR-4666a-5p, hsa-miR-493-5p,
hsa-miR-5692b, hsa-miR-551b-5p, hsa-miR-6783-5p, hsa-miR-296-5p, hsa-miR-6837-5p

microRNA set: spliceosomal tri-snRNP complex assembly (GO:0000244)
